Gene set: SNU685
Species: Homo sapiens
Database: Harmonizome dataset CCLE Cell Line Gene Expression Profiles
Description: cell line derived from endometrium (Cancer Cell Line Encyclopedia)
Set type: cell line
Association: gene-cell line associations by differential expression of gene across cell lines
Measurement: gene expression by microarray

High expression (227):
LINC00619, MMP13, EEF1AKMT3, TRIL, CH25H, OGN, COLEC12, DDIT3, HS2ST1, MARS1, RNF7, ANOS1, MBD6, DTX3, ARHGEF25, DCTN2, F2RL2, PRR18, KDM5C, FBXL21P, CSNK1D, NID1, METTL1, COL5A1, HOXA3,
TSPAN31, POTEKP, MARCHF9, OS9, FKBP7, OTULINL, DENND5B, MEIS2, CALR, PCOLCE, CTDSP2, FAAP100, ARHGDIA, KRAS, F2R, OMD, CFI, SYTL5, SLC26A10P, SLC6A15, ETFRF1, ZCCHC9, PIP4K2C, B3GAT3, TSPAN11,
LECT2, CDK4, MXRA5, TSFM, CACNA2D1, STXBP4, SLC12A8, ZNF503, C3orf80, MATN3, RUNX2, LINC00102, MKX, LINC00311, EXTL2, ANKRD50, LOC100507221, DNM3, MED14, SOCS3, HCRTR2, DNM3OS, SPOCK1, TMEM237, SMO,
AFAP1, ATP6AP2, NPTX2, MXRA8, TSHZ2, SERPINF1, EIF2S3, ARHGAP36, SELENOF, LAMA2, UBA1, ZFX, CLUL1, MEST, SLC35D4, CCL11, CNN2, SLC16A1, RASL10B, LIFR, VGLL2, LRRC15, EPHA3, PRKCA, SMIM11,
SULF2, TEX29, ZNF41, MEN1, TFAP4, FZD2, DNAI7, IL5, DNM1L, NTPCR, GABRB1, RELA, MFAP2, GDF5, P4HA1, PP12719, MTX3, DDR2, DDX11, SIX1, SH3GLB1, ASIC1, COL5A2, ALDH7A1, FOXK2,
MRPL15, YES1, GRIA1, FAM13C, TIMP2, GARIN2, KIF5A, CDIN1, IGF2BP2, COL16A1, PTGFRN, TM9SF4, LRRC17, PYCR1, EML4, MMP11, GANAB, CREB3L1, FRZB, CPN2, SUMO4, PCDHGB6, WDR25, RESF1, TCF21,
EMILIN1, EDIL3, SHCBP1L, USP9X, TSPYL5, CHID1, SCARF2, PLD3, IPO8, ITGA11, SERPINH1, PPP1R9B, PKD1L1-AS1, ODAD2, TAF10, RAP2C, RPL30, TMEM119, GDF2, CNTNAP1, APPBP2, SYAP1, PRKG2, OGFOD3, DHX57,
MN1, FGD1, BIN1, SH2D4A, P4HB, DLX2, TCF7L1, INAFM1, SRPX, NPEPPS, NOL4L, CTBP1, C1orf198, SSB, MEGF10, RAB11B, PCNX3, BPIFA3, TNFSF4, BMERB1, VMP1, GALNT15, LINC00550, COL6A3, COL12A1,
CSDC2, C1D, PSD, CDK16, DCHS1, ACTG1, OSMR, COL1A1, NPAS1, SLITRK5, ADGRA2, LRRTM1, CSDE1, ASXL1, CDC42EP4, DOCK1, DLX1, VEGFA, IGF1R, ST6GAL2, PRR12, INPP5A, SCAMP1, FLG, EFEMP1,
RTL8C, ANAPC11

Low expression (760):
SCN4B SERPINC1 POU5F2 ZNF831 CELA3A RDM1 LOC100507351 CAMK2N2 PYGM RASAL1 RIMKLA KRTAP4-12 FITM2 DEFA6 SPRR1A CD80 LOC340074 CHL1-AS2 OR8D1 CALML6 TFF2 PPP1R14D PPY RNF183 KLK8
CD300LG OAS3 RELCH CHIA S1PR3 RYR2 PROM2 RSPO1 CTSW DCDC2 ABCA8 SLC6A2 MVK CCDC62 BCAR4 KRTAP17-1 GUCY2C TBX22 E2F2 GAGE1 LYPLAL1 BARHL1 OR51B5 LOC284395 CDC42BPG
FCRL2 FAM3B OR2F1 PMEL PDSS2 SORBS1 FAM110A LRRC52 KRT5 GPHA2 WDR49 DSC3 SAMD14 ZNF564 LOC100507654 CER1 TBX19 SEC22A ADAMTS9-AS2 CEP63 OR2L1P LOC100506675 DPP6 LOC339975 RYR1
CACNA1H AADACL2 LOC100506274 SLC46A2 C17orf78 PRPH2 LOC100506858 TRPC2 GJA10 LY6D LOC286190 ATP6V0A4 LIFR-AS1 PWRN1 A4GNT FGR ZBTB42 SIGLEC17P IFT27 LCN8 DIPK1C LAIR1 SLC13A2 PRMT8 PRSS36
RUNDC3A MBLAC1 MB MGC16025 TMEM74B LCA5L DNAH10 NALF2 RMST SLC12A3 TMEM101 ASIC5 LY6G6C SIGLEC16 SP6 GRID1 OR5P3 SOX6 RIIAD1 C8orf34 ADAM20 TRAF3IP2-AS1 DCAF11 NEB NLRP14
LRRC43 MYL3 NT5C1A NEK8 PHETA2 SPATA31H1 DIPK2A CD3D EIF2B5 NPHP3-AS1 SLC22A9 ZNF688 SERPINA7 EDA2R VNN2 ASTE1 CHST9 KBTBD12 TRMO SLC7A14 RNASE7 BTN1A1 TM4SF4 FNDC1 RNF112
CADM2 GRB7 SLC22A14 KRT4 DIP2A TFDP3 SQOR SPATA31D1 CIMIP2C PCDHB15 SLC12A5 HABP2 LINC00319 MYO1H LYRM9 CLDN17 ABI3BP SLC17A2 ABCC9 FCGBP GRHL3 LRRC3B TNFRSF11A KCNK16 PCARE
ADCY2 PDZD2 CAV3 RASL10A NDUFV3 TAS2R7 AVPR1A PRR22 SIDT1 CLRN1 ALAD PATE2 AFG1L PADI2 CRYBG2 CDC20B LTF ZNF540 OVOL1 CBR3-AS1 GBA3 STKLD1 SFTPD TESK2 GIMAP1
RFPL3 LOC100271832 NIBAN3 KREMEN2 DPYSL4 RAB25 GPR18 COL23A1 PIN1P1 BCORP1 ATP6V0B BANP ITGB6 ABCB5 CDYL2 LINC00458 SMOC1 TNIP3 SEMA5B EZHIP KCNJ16 DNAAF3 FAM181B ACKR5 FLJ45513
CCDC158 PICSAR CLEC4GP1 NKX2-5 TMEM235 ESX1 PI3 LOC283887 IGLV1-40 AURKC MPEG1 DYNLRB2 PSG9 NPFF PARP15 CCT8L2 TCEAL2 TRAV9-2 RAB17 TPSAB1 IGSF9B SPATA19 XGY2 ATP2B3 MMP20
MBD2 PPP1R13B NIPA1 CNTN4 GUCY2D TGM3 DMBT1 SERP2 AKAP6 DLK2 LPAR2 RPL13AP17 RIC3 CHRNA3 HK3 TNF CD38 TRAV27 SLC9B1 GAL3ST1 NLRC4 TSSK3 ELF5 HYAL1 OSTF1
TUT7 FOXN4 CNTFR FAM111A RSPH1 ATP1A1-AS1 SEL1L2 RCVRN ZIC3 PRF1 KLHL6 TMEM145 OR51M1 R3HDML ADAM18 TRH PROKR2 MIR9-1HG MMP9 TFCP2L1 SLC25A34 SULT1A2 LRTM3 MRPL39 NKX2-3
PDCD5 ADH7 NGB HECTD1 DEFB126 MRPS22 ARL11 ZNF311 CRYGN EML2 RETN TRAV12-3 PAEP ZNF319 KCNK15 ADAMTSL3 BTLA MIR3936HG ENPP6 ADCY10 SEC31B MBD4 KRT75 ATP12A C14orf180
CLEC4C ZBTB7C SH3GL3 VPS4B LINC02880 HAS3 REG4 PPP1R27 ZFY-AS1 ANGPT2 OR1I1 MRGPRX4 CXCR1 FUT2 KCNQ1 CYP4V2 KPLCE B3GALT5-AS1 SLC6A13 TRIM48 SLC36A1 ENTPD1 FBXW4P1 IGF1 PAQR4
LOC100506895 TRAF1 C10orf53 LRRN4 TPTE SLC22A3 PPP1R3E BCL2 PRDM9 PDZK1IP1 NDOR1 PANK3 DNAAF11 SAP25 OFCC1 TRAV34 DSG3 CPT2 DEFB127 IL27 TMEM272 ADAM29 INO80C CCDC172 SLC24A2
CYS1 KRTAP10-11 ADGRF2P RAD21-AS1 LRRC3 GDF9 ANKRD36BP2 SUSD3 MRPL18 PRDM7 DPEP2 EFCAB11 LOC100506172 RHBDL3 JPH3 SCN2A DUS3L PPBPP2 TREM2 P2RX7 KCNIP1 PSMA6 UBAP1L PRNT AZGP1P1
PTGDR PKLR TMPRSS3 TMCO2 LRATD2 PTPRU ATG3 CABP5 NMRK1 RPL10 TNNI3 POP4 CD1C MESP2 PIK3CB LOC100130548 SMIM12 ABCC8 OSGEP PTGS1 TIMM13 SLC7A9 CETP CDH24 CA14
GABRQ CST7 UTS2B HARBI1 KRABD1 PPP4R1L HSD11B1 PLA1A ELAPOR1 ACSF3 NLRP1 KIF12 CATSPER3 OR51B2 RPL13P5 LOC285847 LOC388882 FANCE NLK SYTL3 TDRD10 LOC100506929 VWA5B1 TRIM67 COL4A4
SYT13 C4BPA F11R PKD1L2 CCDC87 MPL KDR INSL6 DKFZp451B082 FAM228A OR51I1 SMIM24 CACNA1E PEX5L-AS2 FAM174B MAGEB4 MIR7-3HG GPATCH1 SCN3B DIO1 LOC283693 FAM178B RET MYH15 ASPG
LKAAEAR1 NXNL1 IRF4 C22orf23 THAP6 OR1Q1 SLC34A3 LINC00261 KERA ZNF684 PAPOLB CALB1 GARIN1B PLA2G10 OR3A1 BLNK TJP2 IL1RN TCL1A CRYAA EDAR IGHM FAM43B DEFA5 STX1B
HOXC11 PDZD9 MMP15 STAG1 MSRA KLC3 ADM5 OR2C3 TRAV26-2 SLC30A3 TRAV12-2 RLN3 GPR6 COL4A3 ALOX12 PGK2 NLRP2 FAM9B ADAM33 NSUN3 CENPS STOML3 MEI1 SLC35F4 GTSE1-DT
KNL1 ERICH4 EPHB1 ADGRG7 TRIM29 ACSBG2 PRAC2 GNAZ BSPRY RNF133 IGHV1-69 IQCH ACYP2 GAB4 RBX1 ZNF575 KCNA4 ATP6V1G1 LOC100505920 CLDN16 ZNF396 ITPK1-AS1 HMCES IFNAR1 PSORS1C3
C12orf42 GABRD FGD3 COMMD10 OR2F2 FAM13A-AS1 ADCY4 REEP6 GDF10 CYP2B6 DNAJC9-AS1 SEPTIN3 STAC2 LOC284632 C17orf75 BNIPL DMRT3 MYT1L FAM9C GABRB3 CFAP251 SPINK4 TEP1 CLDN18 LCK
XCR1 GFI1B OR7A5 NLRP8 HEXA-AS1 CCR1 AP5M1 FANCD2OS IL13RA2 ITPK1 VSTM4 SPESP1 TAS2R3 DNAJB7 HRH3 NEK11 GPR156 GJA4 NUDT16L1 SLC67A1-AS DDC NRL EML5 CYP2C19 TNMD
AKR7A2 ADGRD1 OAZ3 ICOSLG LEAP2 RNASE3 ZNF276 DNASE1L3 TEDC1 RAD9B INTS4P1 PIK3R4 FAM111B HORMAD2 SLC15A2 CX3CL1 ACVR1B TOX4 LOC554206 IGLV7-43 LHX4 PON1 LOC100506797 GLYATL2 C1orf50
CES5A CNBD1 RALGPS1 CXCL11 CXCL10 MS4A1 PCDHGA9 CHAT NPC1L1 RIT2 TBXAS1 PER3P1 ZNF200 METTL21C CCDC178 MIR646HG ICOS GALNT16 NOL4 APOF ZDHHC1 GUCA1B CACNB2 NUDT14 LINC00574
TIMM21 NHSL1 DHX58 LOC388942 KLRG1 SLC26A4 LOC692247 PP14571 LOC100506713 RENBP SRRM3 FAM241B ATP8B3 LRATD1 POLQ IL17A SMYD1 CTRC KLK2 FBXO33 MAGEB3 MYO16 PARVG KRTAP4-1 CYP1A2
FCMR COQ7 CDHR1 LYG1 ADAD1 ADAMTS17 HLA-G OR2B2 CMAS COL11A2 COASY ZBTB20-AS1 TMOD4 GIMAP6 PRR35 TTTY12 DGKI TFF3 CCDC24 PURA KCNK4 LRRC36 LOC100287015 FBXL16 ZNF367
C16orf54 CDK5RAP2 SENP5 KNDC1 MUC2 FGF3 EDF1 PPCS CILP MYO15B SPANXA2-OT1 KHK UCP1 FPR1 S100P MROH8 PLA2G5 TTLL10 FGF9 MALT1 VN1R2 LPAR5 GLB1L2 PTGIR UQCRB
CASQ2 ASTN1 ZNF101 LINC02907 SETD9 ZCCHC2 TCN1 PRR19 SLC6A20 CDH26 CRISP2 UBN1 LYPD3 FES LINC00479 MON1B KCNA1 TEX11 NFATC2IP ACTRT2 SPINK7 STON2 FKBPL PRSS8 FCAR
TENM2 MRPL3 CNDP2 LOC81691 BCO1 KRTAP3-2 LOC339803 ARHGEF39 CCDC197 WTAP
